Set: Trachea_CT1_tracheal goblet cell
Species: Homo sapiens
Database: Harmonizome dataset HuBMAP ASCT+B Augmented with RNA-seq Coexpression
Set type: cell type
Association: gene-cell type associations from curated genetic association studies
Measurement: association by various assays and literature curation

Genes (12):
- TFF2 (trefoil factor 2)
- FXYD3 (FXYD domain containing ion transport regulator 3)
- PCDH7 (protocadherin 7)
- ELF3 (E74 like ETS transcription factor 3)
- MUC5AC (mucin 5AC, oligomeric mucus/gel-forming)
- SLC4A11 (solute carrier family 4 member 11)
- MUC5B (mucin 5B, oligomeric mucus/gel-forming)
- EPCAM (epithelial cell adhesion molecule)
- TSPAN1 (tetraspanin 1)
- SPDEF (SAM pointed domain containing ETS transcription factor)
- AGR2 (anterior gradient 2, protein disulphide isomerase family member)
- CDH1 (cadherin 1)
